# Underdeveloped nasolabial fold

Organism: Homo sapiens
Source: Human Phenotype Ontology gene annotations

Reduced bulkiness of the crease or fold of skin running from the lateral margin of the nose, where nasal base meets the skin of the face, to a point just lateral to the corner of the mouth (cheilion or commissure).

Genes with this phenotype in their diseases (3):
- MAN1B1 (mannosidase alpha class 1B member 1): Rafiq syndrome (OMIM:614202, 5/7); MAN1B1-CDG (ORPHA:397941, occasional)
- PGM2L1 (phosphoglucomutase 2 like 1): neurodevelopmental disorder with hypotonia, dysmorphic facies, and skin abnormalities (OMIM:620191, 1/4)
- SNRPN (small nuclear ribonucleoprotein polypeptide N): Prader-Willi syndrome due to translocation (ORPHA:177907, occasional)

Identifier: HP:0010801
Synonyms: Flat nasolabial fold; Nasolabial crease, hypoplastic; Nasolabial crease, underdeveloped; Nasolabial fold, hypoplastic; Shallow nasolabial fold
Parent terms: is a Abnormal nasolabial region morphology
